sensitive to sodium fluoride
Schizosaccharomyces pombe, PomBase single-locus phenotype annotations

A phenotype observed in the vegetative growth phase of the life cycle in which cells show increased sensitivity to sodium fluoride. Cells stop growing (and may die) at a concentration of sodium fluoride that allows wild type cells to grow.

Identifier: FYPO:0003369
Synonyms: hypersensitive to sodium fluoride; sensitive to NaF; sensitive to sodium fluoride during vegetative growth
Parent terms: is a sensitive to DNA damaging agents

Genes whose perturbation gives this phenotype (1):
- rgf3 (RhoGEF for Rho1, Rgf3): ehs2-1 (amino_acid_mutation, Not assayed or wild type, cell growth assay) PMID:18256290; ehs2-1 (amino_acid_mutation, Not assayed or wild type, cell growth assay) PMID:24947517; lad1-1 (amino_acid_mutation, Not assayed or wild type, cell growth assay) PMID:16291723
